Organism: Caenorhabditis elegans
Source: Alliance of Genome Resources disease annotations
Evidence codes: IEA electronic annotation

Associated genes (1):
- tph-1 (Biopterin-dependent aromatic amino acid hydroxylase family profile domain-containing protein): marker via orthology, IEA based on Tph2 (Rno)

Disease: premenstrual tension
A combination of distressing physical, psychologic, or behavioral changes that occur during the luteal phase of the menstrual cycle. Symptoms of PMS are diverse (such as pain, water-retention, anxiety, cravings, and depression) and they diminish markedly 2 or 3 days after the initiation of menses.
Identifier: DOID:727
Synonyms: Premenstrual Syndrome; Premenstrual Tensions
Parent terms: is a female reproductive system disease; is a Menstruation Disturbances
